Organism: Homo sapiens
Source: ChEA3 tissue library, all tissues
Content: genes co-expressed with the factor in samples of this tissue

Co-expressed genes (300):
LEF1, TRBV6-6, RP11-694O4.1, CDK6, CD1E, E2F2, TTPAL, PCDHA5, TCF7, MSI2, PLD5, CEP43, RP11-229P13.2, ZNF26, CNTLN, ZBTB8A, CA5A, CD1B, GTF2IP13, FAM107A, MYB, SAG, MLLT3, MARCKSL1P2, DTX1,
FOXP1, ZNF8, RP11-10O17.1, HNRNPA1P54, HTATSF1P1, CMB9-22P13.1, TTC28, RILPL1, ZNF431, LMOD3, ZBTB8B, MPV17L, PLEKHG1, ZNF519, ZNF891, ZNF793, VIPR2, TAF8, ME2, ONECUT3, ASB3, FAM124A, RSKR, EFCAB11, ZC3H18,
USP49, NOVA2, BCL7A, ZNF100, RPS6KA5, RP11-290O12.1, ARID1A, NOL9, SCAND2P, SNRPD1, SPN, CDKAL1, ZNF70, PCDHB1, RP11-617J18.1, ZNF714, HINFP, NOTCH1, RP11-628J14.1, CHD7, LYRM4, ARIH1, CHST12, TMSB15A, ATAD5,
ZNF726, PGBD4, GPALPP1, ZNF397, METTL21A, UGT2B11, YIPF4, RPAIN, RP11-358L22.2, ZNF445, RPP14, NUGGC, NTNG1, SHOX, ATP6V0A2, AVL9, RP11-307A17.2, HDAC4, PCLAF, TCEANC2, RCN2, ZNF587, RP5-994D16.11, KLHL33, RPL32P3,
AFG2A, SCAI, MPLKIP, PEX26, CHAF1B, SLC25A16, SLC35E3, USP8, PHC3, ARHGEF26, LRCH3, Z97634.3, SUZ12P1, CNR2, GPLD1, BTBD7P1, POU2F1, ZNF382, AC073065.3, TRIM73, LRRC57, ZC3H8, TSLIG1, CRX, ZBTB25,
CTD-2521M24.4, METTL2B, FAM221A, SHISA9, XRCC2, RNFT2, LRIG2, HNRNPA1, OPA3, NDUFV3, CEP41, H3-3A, SPECC1, CCNI2, KCTD19, RP11-111M22.2, CPEB1, UBL5, KLHL23, TSLIG3C, TMPO, MACC1, RPS29, L2HGDH, AC091493.1,
PRSS27, ZNF527, ASPA, CACNA1A, HMGB2, MCF2L2, RHD, GEMIN6, GABPB2, H4C15, CYB5R5, ZNF557, TRAV1-1, C15orf40, PLEKHA3, ZNF738, NEDD4, DNMT3A, ZNF462, DHFR, KIF15, PPARA, PHIP, ZNF414, C4orf36,
C2CD3, AC074019.2, RPLP0P2, MCM8, OPRD1, TMSB15B, TRIML2, TRIM72, DNAL1, RP11-286N22.8, ZNF320, HSPA4, AS3MT, TPH1, CSPG4P12, CTD-2299E8.1, ST3GAL2, ZNF506, ATP5MC2, ZNF99, GTF2H5, BCAS4, DNASE1, DMAC2L, MED28,
MORN3, RP11-346I3.2, NABP1, ZNF713, FZD3, ADA, H3C11, NPFFR1, MAPKAPK5, ZNF829, RPS15A, ZNF814, CIBAR1P2, RP11-292B8.2, HERC2P5, MMAB, NUCLEOLINP1, ERCC4, UHRF1, MTF2, MOGAT3, ATP9B, ADAMTSL3, AP4S1, P2RX5-TAX1BP3,
ZNF347, GTF2IRD2, KCNG4, WTIP, MDM4, CRB1, CYSLTR1, HERC2P8, RBMX, NIFKP4, WIPF3, RPL34, HMGB1, FBXL20, PLCXD1, ZNF556, NRDE2, NSD2, CENPV, SMARCC1, RP11-473P24.2, WDPCP, TRBV5-5, C2orf92, NOG,
RBM28, SPRYD4, MPHOSPH9, MGC2752, PGM5P2, TSSC2, ZNF121, UBXN2A, KMT2A, RP11-15G8.1, RPL35A, GPM6A, ZBTB20, SLC60A2P1, PTMA, MTHFD2P1, ZNF101, SLC2A4, ATP8B3, ATP6AP1L, MMS22L, RPS27, MTCO1P12, POLE, PRR3,
TMEM68, ORAI2, H2BC7, BPNT1, IL17RD, PDZD7, ZNF500, ZNF383, C2orf81, AGO3, ZNF273, PSMG4, FBXO22, GLB1L3, KB-1980E6.2, MGA, RAG2, AL354828.2, USHBP1, ARL10, ZNF674, IKZF2, RNASEH2B, CNKSR3, PCBP3

Transcription factor: TFDP2 (transcription factor Dp-2)
